# Distally placed thumb

Organism: Homo sapiens
Source: Human Phenotype Ontology gene annotations

Insertion of thumb at a more distal location than normal.

Genes with this phenotype in their diseases (2):
- HYAL2 (hyaluronidase 2): Muggenthaler-Chowdhury-Chioza syndrome (OMIM:621063, 1/1)
- TBX5 (T-box transcription factor 5): Holt-Oram syndrome (OMIM:142900, 1/1)

Identifier: HP:0009622
Parent terms: is a Deviation of the thumb
